Curated Gene Ontology annotations of one organism
Evidence codes: ISS sequence or structural similarity

mitochondrial inner membrane (cellular component, GO:0005743)
- MT-CYB (Cytochrome b): located in, ISS

Organism: Sminthopsis murina
